Compound: PD226559
Species: Homo sapiens
Database: Probes & Drugs

Targets (5):
- AMPC: biochemical pActivity 5.6
- HPGD (15-hydroxyprostaglandin dehydrogenase): biochemical pActivity 5.4
- HTT (huntingtin): biochemical pActivity 4.45
- LMNA (lamin A/C): biochemical pActivity 5.65
- TSHR (thyroid stimulating hormone receptor): biochemical pActivity 4.4
